Set: positive regulation of cold-induced thermogenesis
Species: Homo sapiens
Database: Harmonizome dataset GO Biological Process Annotations 2023
Link: http://amigo.geneontology.org/amigo/term/GO_0120162
Set type: biological process
Association: gene-biological process associations from curated gene annotations
Measurement: association by literature curation

Genes (99):
ACADL ACHE ACSL1 ADCYAP1 ADIPOQ ADIPOR1 ADIPOR2 ADRB1 ADRB2 ADRB3 ALMS1 ALPL APC APLP2 BSCL2 CAV1 CCR2 CD36 CEBPB CMKLR1 CNKSR2 CNOT3 CPT2 CXCR4 DBH
DECR1 DIO2 DYNC1H1 EBF2 EHMT1 ELOVL3 ELOVL6 EPAS1 ESRRG FABP4 FABP5 FFAR4 FGF21 FH G0S2 GADD45G GATM GHRL GJA1 GNAS GPR3 GRB10 HADHA HCRT HDAC3
HSF1 IGF1R IL13 IL18 IL4 IL4R IRF4 JAK2 KDM1A KDM3A KDM6B LCN2 LEP LEPR LGALS13 LPIN1 MFAP2 MFN2 MUC1 OGT OMA1 OXT OXTR PDGFC PER2
PHOX2B PPARGC1A PPARGC1B PRDM16 PRKAB1 PRKAB2 PRLR PTH2R SCD SIRT6 SLN SMARCA4 STAT6 SYK THRA TRPM8 TRPV2 TSHR UCP1 UCP2 VEGFA YBX2 ZBTB7B ZNF516
